# PRKCQ (protein kinase C theta)

Organism: Homo sapiens
Source: KEA3, prePPI library
Content: binding partners predicted by PrePPI

Interacting proteins (1490):
PTPN2, CLTC, EML4, DGKZ, DCLK2, ESPN, WNK2, SIRPG, PTPRG, EPB41L5, MYH9, HECTD1, IL15, EPHA8, GNB5, PRKD1, DNAI2, HMOX1, INSRR, NLRP3, PAN3, UBE2E1, DCC, AAAS, ULK4,
MTPN, CDKN2A, EDN3, KIT, TLR8, CXCL12, ADRA2A, PDGFRA, PSMD2, ANKRD65, FGFR3, CCNG2, PPP6C, DAPK3, WNT11, CD276, FES, PINK1, MTSS1, ADD1, MAG, CLK3, SLIT2, DOCK2, FASLG,
GNB3, PRKX, PABPC3, EPHB3, GATA2, ATP2C1, CDC42BPA, PPFIA3, CNTN4, GSK3B, C1QB, KLK6, NOTCH1, RIPK2, TNFRSF8, KRT1, IRS2, NEK6, ANKRD49, GNAO1, RHOA, RPS6KA5, PLK2, ACACA, KLRK1,
DLG1, HSPD1, MAP2K7, LATS1, SOCS3, PTPRE, FBXW11, WDR59, MLST8, EPHA4, NOTCH2, VCL, STK31, CUL1, NLRP12, IL1A, STAC, PRKCB, MYF6, FEN1, PIK3CD, SH2B1, USH1C, RAN, MSN,
STK38, ENO2, GANAB, CDC42, HNRNPAB, TSSK3, TONSL, INSR, CSNK1A1, DDR1, KLF5, TRAF2, CDK1, PIM3, CDK5R1, LRRK2, KCNN4, ANKRD54, LCP2, GRHL3, VPS13A, SHROOM2, TNFSF4, MAP3K6, CDC42EP4,
DTL, EIF5AL1, RBP4, PIM1, LMTK3, TNK1, NEK5, STK32A, MSI1, SFN, HDAC1, HSP90AB1, NPHP1, CCNT2, KPNA5, ANKRD55, CD8B, STRADB, RAP1A, CCL26, NOX5, PSRC1, ADAM10, RAG1, INPPL1,
TLR1, DNAJA1, NEBL, DAPK2, NCF1, MAPKAPK2, AP2B1, CTDNEP1, EIF2AK4, ERBB4, ACTC1, GJA1, PDPK2P, MEF2A, RPS27L, RPS6KA2, AIF1, APH1A, IBTK, KHDRBS1, CCNY, MAP3K7, CD27, HSPB6, RBM38,
PACSIN3, MAST1, MAK, EIF5A, FGFBP3, PRP4K, NCF1B, EPHB6, ASB14, PRKACA, IFNAR1, PFKFB1, MIB1, FGD4, CDKL3, BAIAP2, DOC2B, RAB14, BBS1, NEDD4L, MATK, BAIAP2L1, ROR2, NEK8, TEX14,
CD28, NPR1, DNMT3B, SPTB, CREB1, RDX, LHX5, ADRA1A, SEMA4D, NEK3, COPB1, GNAT3, LDLRAP1, ASB9, PAK1, HSPH1, KCNMB2, TSSK1B, NOTCH3, WNT3A, SYNPO, ERAP1, RND1, FGD2, EXOC3,
LAMB2, CDK17, TAF3, VSIG4, RIOK3, CSNK1E, BRSK1, HNRNPH1, FSCN2, PABPC4, PLCG2, TSC2, ARL6, CAPRIN2, FZR1, PDE4C, KCNA5, RPS6KA4, IGF2BP3, STMN3, POMK, STK3, NEB, ITGB1, DLC1,
IKZF1, TRIP6, CSNK2B, CILK1, NEDD9, PTGS1, IRF1, HSH2D, IL7R, ERCC3, PKN1, ERBB3, JAK3, AURKA, STK11, RAP1B, BRSK2, TLR4, GRK3, WNT1, HSPA1L, APH1B, AURKC, EIF2AK1, SCYL1,
STK17B, AURKB, PIK3CA, PTGS2, ACTB, USP39, CBLB, MARK1, CUL3, RAC1, UBR2, EMD, CSK, EFNB1, SGK2, RASA1, AP3D1, HSPB1, ARPC2, WNK3, CDK15, CAPZA2, TERF1, TBK1, LIMA1,
LCP1, PIK3R1, ARF6, CDK18, CAMK2G, NF2, DYRK1A, LAG3, ACE2, TPM1, MAP3K11, SIN3A, SDC4, CDKL4, UTS2R, SRPK3, NCK1, NTN1, PAX7, MAPK10, CFTR, CACNA1A, MEN1, ESR1, GABPB2,
PXK, ALK, TERF2, PRKG2, TGFBR1, MAP4K5, RERG, CUL2, CDC42EP1, CDKL2, NTRK1, ASB12, SYK, NINJ1, CSF1R, PRAG1, MYOD1, NOXO1, BBS2, TXN, PNCK, FYB1, FCER1A, MAPK6, NLRC3,
RANBP2, IRF9, MXI1, VEGFC, HIP1, BCL6, MAPK8IP3, MYLK4, PRKG1, ARRB1, MAP2K2, CSNK2A3, CD7, CD38, PLK4, PSKH2, LEF1, PDPK1, EDNRB, MYOF, IL6ST, MRE11, CDK5R2, PPP2R2A, PYCARD,
TP53BP2, FYN, LAX1, VPS45, CAPZB, EPHA3, CYSLTR1, USP36, IL20RB, NRBP1, TNNC1, PAK2, PARD6B, HDAC7, ERN1, STX2, FAF1, IL27RA, GNB2, AGTR1, UBE2D1, BMPR2, PSKH1, EPHB4, PLK5,
SPAG16, GNAZ, RAC2, ANKRD16, NFKB1, SMAD2, HCK, FLT4, EIF2AK2, HDAC9, ATP1B1, LMNA, CLK1, CDC42EP5, SIT1, MOK, MYO16, TIA1, UBE2G2, NIM1K, STAT5B, IL21, PELI1, CSNK1A1L, CDK13,
ADNP, GLUL, CDK12, SRGN, TAL1, TP53RK, MARK4, CCL5, HABP4, USH1G, CTLA4, ARHGEF1, BMX, EPHA7, RAD23B, SMAD1, PIK3CG, MAP3K20, ZAP70, DIPK1B, PAK5, BRAF, PRKCD, DEF6, PKN3,
PSEN2, SHD, ACHE, PSMD4, CAPG, FGD3, HSF1, PRKACB, CREBBP, BCL11B, BCL10, JAK2, FKBP1A, ADRA2B, DAPK1, TTN, ANK1, GABPB1, CDK11A, PRKY, IL12B, STK4, CLK4, TNFSF15, MAPRE3,
PRKCA, CCNT1, BUB1, BCL3, EGFR, BACE2, YES1, HIPK2, NRK, KALRN, ATR, SH3D19, TTBK2, GRM5, CBL, ECE1, NUAK2, NOS2, KLHL41, SOX2, RIMS2, GNA12, CLPB, ABL2, RBPMS,
MYLK2, SOX15, HCLS1, ITGAL, ADRB2, TLR7, MYLK, IL18, YWHAE, FGD6, RXRA, KANK1, CDK7, RPS6, FGF16, SLC11A1, GRAP, TAOK3, GRK7, MUSK, KEL, BIRC5, PBK, AGT, RORA,
ACTN2, NOL8, PKIG, FOXO1, TTK, VAV2, DDOST, CEBPA, STAM2, KCNMB4, PPP2R1A, FBXW7, STK32B, CDKN2D, MAP3K12, KLK8, PPP1R27, MAP3K8, UBE2D2, PPP2CA, CYLD, C2CD3, CEP57, NOD2, CPEB1,
PPP2CB, TRRAP, WASL, RAB5A, JUP, LBP, PRKAA2, SNCA, FEM1C, ALG6, PRKAR2B, CD5, DNAJB1, CTCF, UBD, CENPF, PPP1CB, MYH7, RPL24, BTLA, DUSP10, GRIN2D, RHOU, PDCD1LG2, MAP3K3,
CASP8, SPHK1, IL10, GNAT1, ATP1A2, TRIM16, JARID2, TRAT1, GRB10, PTEN, SUMO1, UBASH3A, NUMB, ZBTB16, TRIM28, CDKL1, STAT4, PEX7, CAV3, OS9, SPEG, CDK14, ADM, LCK, COBL,
PPP3CB, BACE1, DCLK1, CABLES2, MERTK, SCAMP5, STK38L, FOS, MORF4L2, AP1G1, CD83, IL27, RAB37, KDR, SMPD3, INA, MAP2K3, IL13, RACGAP1, GATA4, MAPK3, PROX1, BDKRB2, CD274, BMP4,
TAC1, AKAP5, NFKBID, ELANE, CDKL5, WEE1, TNIK, BARHL2, TBL1X, CIT, FGD1, HDAC3, CDC42EP2, RAB8B, BCOR, GRK6, GNAT2, CAMKK2, HNRNPA2B1, CELSR1, EP300, FBXW4, DMBX1, RAB26, RARA,
RELA, RHOG, RB1, CHUK, CAMK2D, P2RX1, DNAJA2, NFKBIZ, ASF1A, SBK2, CDC7, MAP3K9, PRKACG, MAST4, DHX9, ALOX5, CHEK2, FGD5, AXL, NPM1, KRIT1, HSPA9, SRF, F7, CASP1,
NUAK1, BTK, ATG16L1, IL2RA, CLK2, GSK3A, FGFR2, ACTA2, NEK1, NFATC2, REL, THOC3, PODXL, FGFR4, PAN2, ULK1, CDK8, FKBP1B, CD52, GSN, IRAK1, CARD8, RAB1B, CASP3, MTX3,
ANKAR, DYNC1H1, GNAI2, CDK5, ACVR1, MAP4K2, RPS6KA3, RAPGEF4, AP2A1, NFKBIE, ZDHHC17, TLR3, RRAD, ELAVL1, HMGB1, TM4SF4, SMC3, PLG, GRK1, ARIH2, ROCK2, MKNK2, PRKAR1A, CRK, CTNNB1,
ATM, TLR9, CDC42BPB, ACE, PRKAR2A, MBP, CBLL1, GZMA, ATXN1, CCND1, EGF, TNKS2, G3BP2, HNRNPDL, ICAM3, RASGRP3, DYRK3, EIF2AK3, TPD52L1, TNFSF14, CDK20, PLD1, CD40LG, DRD2, IFT172,
NEK7, RAB12, IL10RA, STXBP5L, GLI3, RBM15B, MARK2, TEC, SHH, PABPC1, NTRK2, FN1, CSNK1G2, EPHA5, GRB2, DDX31, PRKCE, MAP2K1, TGFB1, MAP3K19, TESK2, ING5, CDKN2C, TAF1, MRAS,
CD55, GANC, CDC20, BMPR1A, GADD45A, CARD9, NRAS, RPS6KB2, MMRN1, IL4, SRC, SYTL2, MYLK3, IRS1, NCF2, TACR1, KSR1, SIRT1, PTPRA, CRTAM, ENO3, STK35, HSPA4, AR, CSNK2A2,
CFL1, AKAP1, TRIOBP, SOCS7, CDK2, STK26, MAP4K1, WDR7, IRAK2, DZANK1, FMN1, CAMKV, SUMO2, GRK5, ASB10, PANX1, TLK2, JAKMIP1, NFKBIL1, GAB2, DNAJB4, PLAU, SORBS3, NRBP2, RAB3C,
VCP, YWHAB, PTPN11, HSP90AA1, HIPK4, ACTN4, PTPN7, TRIB2, MAPKAPK3, IGFBP1, LAT, PCM1, SMG5, NPY1R, NUMBL, PLK3, HNRNPD, GNAQ, PKN2, RAB19, NEK11, SGK1, ABL1, TGFB3, MAPK4,
PRKCH, CHIA, SH2B2, GRB14, TRAF6, MASTL, YEATS4, CDK4, MKNK1, UNC13A, ROCK1, MAP3K14, KRAS, STAT1, TAOK1, CACNA1G, TNFRSF13C, MAP3K5, TLK1, VRK3, SH2D1A, RIOK1, PTPRC, IGF1, NEK9,
PRKCI, IL12A, DDR2, PRKD2, CAMK1, MBTPS1, PRDX2, RAD50, MAP3K21, ANKRD34B, TNFSF13B, TRPV2, CSNK1G3, CD4, RIPK1, LRRK1, WNK4, HNRNPF, CD3G, CDC42BPG, MAP2K5, BCL2, MAP2K6, EPB41, MARK3,
LMTK2, CDH4, PRG3, GLRA1, PRKCG, FOXP3, PTK2B, DNM3, DNAJA3, EPHB2, NLK, TCAP, TNNI3, CSNK1G1, DIPK1A, HDAC2, SNRK, ULK2, RND2, PEBP1, IL1B, AMIGO1, MMS19, YWHAG, MAPK1,
PIK3R4, SRSF5, STK33, PTPRN, SI, NRDC, VCAM1, PKMYT1, MTOR, MYH10, PKDCC, INS, AAK1, UHMK1, GRIN2B, PTPN4, CNOT6, RAF1, ABTB2, ITGB3, ANXA2, IFNG, OXSR1, MYL2, PRKN,
AVP, CLIP3, SELL, ACVR1C, CDK9, DYRK4, ANKMY2, GUCY2F, YWHAQ, TLR2, AMOT, NCBP2, NOS3, RHOQ, STYK1, IKBKB, CISH, THY1, TNFAIP1, CELF2, KLF2, IKBKG, TNF, PKM, PRKCQ,
GIMAP5, SYTL1, TTBK1, IGF1R, ACVR2B, LYN, GLRX3, SLA2, HSPA8, STK16, TEK, MSH6, IGF2BP2, NFKBIA, CD3D, DNM2, LACRT, ASB1, RPGRIP1L, IKBKE, NEK10, SWAP70, TP53, ANKRD10, NTRK3,
TIGIT, IRAK3, CSNK2A1, PDE5A, SKAP2, CXCR4, BUB1B, BTF3L4, APC, KSR2, NPPC, MAP3K10, ADD2, SIK2, EPHB1, PPP3R1, PLAUR, MAPK15, ASB7, WNK1, NINJ2, CDK16, FXYD5, ANKK1, RHOH,
HIPK3, PLEK, GLMN, PPP1R12B, THRA, ITGB4, CAMK1G, ITGA4, MED1, LTB, EPHA1, PLCB2, RBBP7, PRKCZ, ASB15, RAB27A, GNB4, KAT5, RBBP4, PLCB4, TIMP1, CCNE1, STAT6, PRKAB1, ANKRD27,
FURIN, PPARGC1A, CTSV, KMT2A, PRSS3, TNNI3K, SRSF10, CAMKK1, GAK, STK25, CCNA2, RHOF, PCNT, FKBP4, SPTAN1, MADD, CCNF, FLNA, SNX1, RAP2B, GNB1, RHOC, SIK3, ENO1, PKIA,
TRPC1, CYBA, IRAK4, TNKS, TESK1, MYH2, CCNG1, NOXA1, HSPA2, TXK, KPNA6, SBK1, BTRC, AKT1, MINK1, CCND2, VRK1, PLK1, CHEK1, SCYL2, PTK6, MAP3K13, CD2, SATB1, PDGFRB,
SHROOM1, BAIAP2L2, PSEN1, ITK, PAK6, DYRK2, WAS, ABTB1, MAST3, SNCAIP, MAPK7, INHBA, CCL11, TRIB3, ABTB3, ASB8, GATM, TNFSF11, SPTA1, BBS4, RRAGC, EPHA6, CAMK2B, PLA2G1B, DDX11,
CABLES1, RPS6KA1, PLEKHA1, PPP1R13B, RPS6KA6, ANKRD22, SOCS1, CCND3, RYK, ARHGAP26, YWHAZ, MDFI, NFKBIB, CENPE, ULK3, CCL24, ITGA5, WDTC1, F2R, SPN, GRK2, CD247, MAPK13, AFAP1L2, ADAM17,
MAP4K3, NGFR, COQ8A, HNRNPA1, ERN2, CAPZA1, DAB2, PPM1D, SKAP1, CD3E, TRIM9, ARHGEF18, PLCD3, UBE2D3, ITCH, FEM1A, TRIB1, CORO1A, SQSTM1, ACTR3, PEAK1, COG7, RAC3, ANAPC4, IL17F,
BRCA1, RICTOR, TGFBR2, PIM2, ANKIB1, EDN2, CKS1B, ADORA2A, PSENEN, VAV1, ARPC1B, NFE2L2, DBN1, BIRC2, TCF3, STK32C, CHRNB2, TBL1XR1, CAPN10, P2RX7, CAMK4, RTN4, NCK2, BLM, ITPKB,
CDK10, GPAM, RYR1, DCLK3, BIN3, SRPK1, BMPR1B, RACK1, PPP1R16A, UBC, PRDX1, ADIPOQ, HHEX, SGK3, CETN1, CARD11, CSNK1D, ASZ1, PRKD3, SLC8A1, CD226, SCRIB, ROR1, UBE2N, INPP5D,
STK39, NCKIPSD, MAPK8, GPR65, UCP2, BCL11A, CRYAB, PAK3, AKT2, ARAF, ANK3, CASP6, JUND, ASB4, IGSF10, PML, PASK, AP2A2, PTPN3, SLK, JAK1, ARHGDIA, CEBPG, CAMK2A, DYRK1B,
MAPT, IGFBP7, PYDC1, AZU1, CDH1, DMPK, ANKS6, PIK3CB, TIE1, ARRB2, CDKN2B, ARAP1, GNAS, PTK2, RPS4X, EPHA10, RIPK3, CDK6, ARHGAP6, STKLD1, DNAJA4, RAB8A, SPTBN1, PTPN22, CD86,
HSPB3, ICOSLG, TRH, PARP1, ANKRD34A, EBI3, FGR, SMAD3, MAPK9, CIDEA, SRP9, LIMK2, HSPB7, GNA13, MYC, GRK4, SUFU, HDAC4, MYH3, KATNB1, STAM, SIX1, KISS1R, CCNA1, ACVR2A,
UACA, APP, CCDC88A, THEMIS, CD8A, CD80, SRMS, MACF1, SRPK2, ITGA6, GRAP2, CD74, ALG5, CDKN1A, CDK3, CDK11B, MAP1B, MIF, MLXIP, SP1, NEDD4, STK40, CX3CL1, LMTK1, TIAM1,
MAP2K4, FLT3, TSSK4, ERBB2, TAOK2, ANAPC5, PHIP, EIF4A1, VRK2, FRMPD4, HRAS, MALT1, ZFYVE9, MCM3AP, STK36, RPS6KC1, TBCK, MAP3K1, FGFR1, ACTN3, GAS7, TSSK6, VAV3, HOXA11, TYK2,
P2RY1, DNMT1, FSCN1, DMTN, BCAS3, PPP1R12A, MAP3K2, MAP4K4, TBX21, PSMD10, MAPKAPK5, ABI3, CCL2, APOA1, CAV1, CNST, AP1G2, MYH4, CCNB1, ACAP1, EZR, GUCY2D, APBB1, DUSP16, SH2D2A,
ABI1, BCAR1, ZEB2, TACC3, APOA5, PAK4, CHRM3, TIMP3, SMAD4, RALA, YWHAH, OMG, PRKAA1, ACTN1, YBX3, NCSTN, SHC1, GNAI3, ACVR1B, ING4, PRKAR1B, SMURF1, CNOT6L, ROS1, CDKN1B,
MAPK11, CDKN3, STK24, BLK, ERCC8, UNC13D, NEK2, APOE, TIAL1, WIPF1, FLT1, PRSS2, PHKG2, NOS1, STIP1, MAPRE1, TEKT2, RHOB, HIPK1, IGF2BP1, PTPN6, MAP3K4, CYBB, PYGO2, PDIA4,
STAP1, MAPK14, MIA3, SOCS2, RSKR, CCNK, AKT3, ASB5, DGKD, SOCS5, ILK, MTSS2, TOP2B, TNFRSF4, LATS2, SORBS1, LAMB1, SIK1, STRADA, PSMD1, NEK4, LIMK1, RET, CETN2, TCF7L2,
ACVRL1, MAPK12, BARD1, GRIN1, LIG4, CAPZA3, TNK2, IRF4, PIK3R3, TAF2, CAMK1D, PTPN1, MAST2, STAT3, ATG5, PHKG1, CD2AP, RPS6KB1, STAT5A, GCLC, TSC1, AMHR2, NOTCH4, MELK, PABPC1L,
AP1B1, OBSCN, EDN1, MYH11, CUL4A, PPP3R2, NFKB2, CIRBP, TSSK2, SCAP, CXCL10, RPS6KL1, MOS, TRPA1, CALD1
